Organism: Homo sapiens
Source: ChEA3 tissue library, colon
Content: genes co-expressed with the factor in samples of this tissue

Co-expressed genes (300):
CLDN6, DLK1, SCGB1A1, ASCL1, GRP, CER1, CFAP90, OR12D2, OLIG3, PAH, KRTAP1-3, SOX21, CIMIP1, SRY, NR0B1, SAA1, PROC, SAA2, AKAIN1, SLC35D3, SLC25A47, DNALI1, SHH, BCAM, AGXT,
GC, CAPSL, CALCA, HABP2, AMBP, SAA4, BAAT, SERPINA11, C9, ORM1, HP, FGA, AFM, SLC22A7, IGFBP1, DCDC2, APOA5, ORM2, TF, C8B, CYP2E1, ITIH1, HPD, CLDN9, HGFAC,
SIX2, KCNF1, HPX, SERPINA7, APCS, FGL1, SERPINC1, ANGPTL8, CPB2, ITIH3, CRP, MBL2, HJV, CYP2C8, PCDHA11, APOC1, APOC4, SERPINA3, FTCD, SERPINF2, ITIH4, DPYS, LBP, CFHR2, F9,
HRG, APOC4-APOC2, RIDA, C8A, HPN, TPPP3, C3P1, RP4-608O15.3, TRIM67, CRPP1, ASGR2, GCGR, OR10J6P, HAO1, TMEM9, KRT8P32, FXYD2, APOA2, C6, CFHR4, SPP1, PRODH2, PLG, KNDC1, ANGPTL3,
INS-IGF2, SLC26A9, LYPD6B, TRIM55, TAC1, KNG1, RTP3, CP, RPS15, C8G, PON1, DIO1, F13B, PENK, F2, NAT8, RBP4, EFNB3, CFAP276, MAT1A, ADH1A, PCDHB8, AC005522.6, RP11-694O4.1, MAPK15,
MYBPC2, ALB, HPR, FETUB, RP11-281O15.5, HAO2, CFHR1, HMGN1P20, RP11-77I22.4, AKR1C4, AC012493.1, CRYAA, SLC22A1, AC087499.5, RP11-66N11.6, SERPIND1, REXO1L12P, COA6, AC130464.1, ATF5, MAGEE2, C6orf118, THRSP, CYP2A6, AGT,
HMGN1P15, FMO3, FCN2, F12, RARRES2P1, BHMT, ALG1L1P, KCNK3, CHRD, SPAG8, ALDH4A1, PROZ, PRR13P4, ASGR1, CYB5R1, PRSS50, ZFAND6P1, DEFB1, ACOT12, CYP4A11, C5, OBSCN, IGFBP2, TFR2, Z83313.1,
KRT28, A1BG, ARG1, FGB, SHC2, ZNF511, ELOB, SOX2, TESC, CTD-2013N17.1, RTKN, SERPINA5, RPSAP43, VGLL2, ERICH5, GRB14, THEM6, LYNX1, CYP26A1, GDF2, SNRPE, CFAP126, SERPINA6, HSD17B10, CHCHD2P2,
KIF12, LAD1, CYP8B1, COL2A1, RP11-46B11.2, MYO7A, RP5-966M1.6, CDCA4P4, POLE4, DNAJB6, RPL35, PTP4A2P2, CLDN1, OR4A10P, RP11-618I10.3, TAT, CFC1, KRASP1, RP3-437C15.1, RP11-173E2.1, SLC39A1, YBX1P6, MYL12B, MEST, INTS15,
CDK18, RPL36, RP11-760D2.7, IMP3, RPS15AP6, CLDN10, PRKCG, RP11-540D14.8, NAXE, SPATC1, PNMA6A, KIF1A, HSPB1P1, ANAPC11, DUSP23, JPT2, VWA5B2, STX1A, APOC2, AGMAT, CACNG1, UQCR10, RSPH4A, LSM2, F5,
ARL8A, RP11-35N6.6, KCNK9, PMVK, GLRX3, ERP29, DCTPP1, TTC9, ANXA9, FOXA2, DNAAF2, MRPL24, VSTM2L, DRGX, RHBDD2, RPLP2, THAP12P1, HSPE1, MVK, CIMAP3, SUPT5H, TMED9, SLC38A3, TAF9, NDUFS8,
TSGA10IP, BOLA2B, CSN1S1, PDCD2L, GNAS, ANXA2P1, MRPL16, ACTL10, SCAMP3, NOG, RP11-81M19.3, EPHX1, COX7B2, IL32, ALG3P1, RPP25, GMNN, PLGLB2, RASSF10, UGT1A12P, SRRM1P3, TBL2, RP11-415I12.2, IGKV2D-14, IDUA

Transcription factor: FOXJ1 (forkhead box J1)
